Organism: Mus musculus (genes given as human orthologs)
Source: Harmonizome dataset ChEA Transcription Factor Binding Site Profiles
Set type: transcription factor binding site profile
Association: gene-transcription factor binding site profile associations from low-throughput or high-throughput transcription factor functional studies
Measurement: association by data aggregation

Genes (807):
CLMP, MREG, SLC4A8, CADPS, SLC5A7, DIO2, SCAF8, LRRC27, PDLIM3, TMPRSS15, DRG1, NEURL1, ARRDC2, IFT57, SNAPC1, NFATC2, KCNH1, LRRC55, RBFOX1, FAM43A, CELF3, CDON, THADA, SULT1C3, ZFP36,
SCUBE1, MAFB, KCNAB1, DCDC1, PPP3R1, RGS18, TMX4, TSC22D3, C1QTNF1, ACTBL2, CHAT, CTDP1, NSG1, CNDP1, XPR1, SULF2, TLR7, SSTR1, GPC5, OXGR1, F3, PDE4B, EIF3F, SH3BGRL2, NHS,
TMEM164, DISP2, DAPK2, SGCD, TWIST1, GRIA2, TSPYL1, RNF217, PKDCC, CDK18, MORC1, TLE1, FARSB, EBF3, SHANK2, DKK3, PODXL, FBXO8, SCG2, PEX5L, ID2, SLC6A2, SERBP1, CLPX, CHD2,
ADK, AKAP11, SMPD3, XKR6, BCAR3, ALDH18A1, RHOB, RPS4Y2, PTK2B, TTC17, NSMCE2, MON1B, CENPK, TRIM72, APOOL, MYO16, MYT1L, USP25, NPY4R, E2F3, CARD6, MCF2L, KCNA4, HAVCR1, BCL2L10,
ASB9, SMS, NF2, CCNT2, KLF7, CTH, RASGRF1, PLIN2, DCBLD2, CDH6, ADAMTS12, F13A1, FAM168A, ODC1, POR, MAP7, SLC18A1, NFIX, DAB2, SNRK, ZNF202, RAB22A, TNR, SHC4, KCNC1,
TLE3, PRR7, SGMS1, FOXK2, RGL1, SPRED2, FOXO3, RERE, CDC42EP3, APOB, CYB5A, CYP51A1, TENT5A, TACC2, PDE3A, CTSD, PIM1, EZH1, GCH1, CUEDC1, UNC5C, FGFR4, ZNF706, ABCA13, ELAVL4,
HOXC4, ST6GALNAC3, RAPGEF5, LRRFIP2, SEMA5A, PAPOLG, ZBTB14, WRNIP1, MAP3K1, SPIRE1, ZFAT, DHX35, BRCA1, CRB1, DCAF5, CHGB, PRL, ZNF608, BTG1, MYOM1, LAT, FAT3, P4HA2, CLRN3, COX7C,
EEFSEC, GCM1, GFRA2, NPHP1, MID1IP1, NALCN, ACYP2, ASCL1, PREX1, HDGFL1, RAP1GAP2, NDUFA12, RIPPLY3, HARBI1, PLXNA2, FAM167A, IFT88, EEF2K, ABCA4, CD83, GOLGA5, PPP2R5C, SPRED1, EEA1, PJA2,
RPP14, ZFP36L1, SMARCAL1, S100A6, CYB561, RABGAP1L, PRLHR, MDH1, PTGR2, BAG3, DUSP5, PRSS53, TSPAN1, POLDIP3, NEFL, DLG2, NFASC, FSTL1, TRHDE, RAB8B, ZNF143, MYH11, KRT8, CDCA7, STK17B,
MFGE8, NT5DC2, BLOC1S6, SH3GLB1, CRY2, RAB11A, SMARCA2, FLRT3, COMMD10, YPEL5, BOD1, ZFAND5, ACAP2, MAB21L1, PTPRZ1, TOM1, FAT1, HS3ST5, MGARP, KIF26B, AGMO, KRT85, PDHA1, SLIT3, PLA2G4A,
ASIP, ACTR3B, CLTRN, ZNF32, SIK1, CAMK2D, KCNH6, BUB1, FNDC7, KATNA1, MBNL1, N4BP2L2, CDC25A, KCNN2, STARD4, PLCB4, PPP1R14C, MIR205, DDIT4, FOXK1, NUCB2, PMFBP1, TH, VEGFA, DHX8,
RACGAP1, KCNA3, GFRA1, PHYHIPL, B4GALT5, FBXO21, CAVIN3, INPP5F, AARS2, ZBTB16, DPH3, SLC19A1, LIMK1, RABGGTA, RPS29, PER1, ZDHHC13, SLC23A1, JAM3, UACA, HAPLN2, PATZ1, STAT5B, PITPNB, GAL,
GAP43, FAM117B, PHYH, TVP23C, NRG4, CPE, MED10, SPTLC1, RAB3C, YWHAZ, KCNH2, LYZL1, CHRNA7, IRS1, XTBD1, FHDC1, MAPKAPK2, PEMT, MRPS27, FARS2, RIMBP2, SUCLA2, RPS12, E2F6, EPB41L3,
BTRC, ISOC1, CHD1, IL4R, COTL1, RGS5, ZC3H12C, ICE2, PPP1R15B, DRAM1, SLC1A4, CD47, NGFR, RAPGEF2, BMAL1, TOMM20, ISL1, SFTPB, RAMAC, PTPN1, APOBEC3F, TRAPPC9, CHGA, RBL2, NELL1,
APAF1, BTBD3, PCSK9, SLC16A10, FBXW7-AS1, ZEB1, VMA22, BCAS3, SPP2, ATP10A, NRK, BEGAIN, TMEM132B, RPH3AL, CHST1, HTR1F, PIK3IP1, GNG10, EIF2AK4, KCNMA1, SSBP3, RPGR, SORBS3, DLX3, PLCE1,
CREB3L2, ERCC6L, RWDD3, CYB5B, SH3GL3, ITGA1, POU2F1, PLCL2, CCL11, COX6A2, AGFG2, EPHA5, PPFIA2, WT1, NMUR2, AMPD3, LRP1B, ALK, FGF14, CCDC33, OTUD3, REEP3, CDKL3, ITPR2, ITPK1,
UTP15, DCN, MUSK, SDC4, PKIA, CNMD, PDHA2, TAF1B, PAFAH1B1, KLF14, CLK3, TMEM67, SWAP70, SSRP1, DUSP6, FOXP1, GMIP, ZEB2, KCNK9, INSC, CITED2, TRPM2, MRPL48, NECTIN3, ASIC2,
STAG1, MT2A, SPAM1, BAK1, CDH2, TPBG, KBTBD11, CARTPT, LGI1, NDUFS4, FA2H, JAKMIP2, SPINK8, C1QTNF7, HBS1L, ADD3, MUC13, SSPN, CNKSR3, HAND1, GFOD1, FAM13A, FGF2, NTSR1, SLC30A5,
SESN3, ATG7, COMMD7, MAP3K7, DOK1, DPYSL3, GPR65, SIL1, CBLN1, MRAP, BNC2, NR2F2, ARVCF, KRT80, SKP2, MRPS30, LIMA1, TANK, EFEMP1, SDK2, ST7, PDHX, BLK, UBE2G2, ONECUT1,
FANCC, DAPL1, CDK19, MAP1B, PIGU, GAB2, TCF12, SND1, IL6R, LCN2, IRAK2, CDK5RAP2, TBC1D2B, ZNF652, GUCY1B2, FRMD8, MIR296, HIVEP2, ANKRD6, PNKD, PCNX1, LINGO4, FURIN, CAPG, OPRM1,
AXIN2, VAV3, PLAU, HLX, GUCY1A1, ADCK1, YWHAH, DYRK2, UNC5B, DAD1, TFAP4, VMP1, ZMYND8, SRP9, MKNK2, NFKBIA, DPP4, MYCBP2, ATOH8, CUL3, EDN2, PCDH12, SV2B, RNF125, SORCS1,
ATP7A, CDK5R2, BRI3BP, ERN1, BBX, ARHGAP28, PC, PRCC, ANKS6, KLF13, ACCSL, SNAP25, HAND2, FBLN1, TUBA3E, HTR1A, ETAA1, PWWP3B, SNX7, FNDC3A, PPP1R1C, ZBTB20, POC1A, SYT1, TOP1,
SIPA1L1, PIK3R1, SCD, HPSE2, KCNQ2, GALK2, NKAIN4, DNAJA3, SYT17, EIPR1, DPYD, IFI44, SPTLC3, E2F7, STK26, DCPS, MAN1A1, SEMA3E, CD300E, NLN, OLFM1, FBXO16, PCDH17, PARD6B, LRRC7,
CA12, JADE2, SLC13A2, EIF4G2, NTNG1, CDADC1, THY1, DNASE1L3, ASAP1, EPAS1, SPATA9, XIRP2, MGST2, FRK, TDO2, LZTS1, MYO5B, TRMT10B, LIMCH1, DUSP1, N4BP2L1, SMARCD1, SYT13, PPIL1, BUB3,
PDGFC, NAV3, ANKIB1, ID3, PLPP7, COLQ, CYSLTR2, SH3BP5, CYTH3, ARHGEF28, SLITRK1, TM4SF20, TBX3, LCA5, MEGF9, NOL10, IMPDH1, BEST3, SCN3B, CERK, P2RY12, WDFY2, TNRC6A, FLRT2, CLPB,
CHRM2, PRR5, GNAQ, RETREG1, PAH, CRNKL1, CDKN1A, PARVA, MAN2A1, MOSPD2, CHCHD3, TRPM3, FILIP1, DDR2, SPDL1, LGI2, ICA1, NOCT, RBMS1, SPECC1L, EXTL1, TSPAN18, BCL2L1, CHN1, SPECC1,
TYRP1, FAM181B, CAPN5, CX3CR1, LYPLA1, INSIG2, VAPB, SBK1, AGFG1, LEMD3, MCOLN2, SRPK2, POLM, FOXB2, PIK3R5, TNNC1, FOXP3, PDLIM5, LITAF, PPFIBP2, ZNF438, MCAM, BCO1, DDOST, MYOCD,
DNASE2B, PPA2, BPNT2, SLC2A9, ADAM7, NYX, MRPL46, SOST, DNM3, C1GALT1, MAP2K5, SLC36A1, LONRF3, SORL1, COQ8B, UQCRFS1, SLIT2, PCBP3, CTNNA1, SCARA5, P2RX2, SLC30A4, OPN4, UCHL1, CCN2,
B3GNT2, AHCYL2, URB1, SPTBN1, RET, EXT1, KLF9, GRXCR2, DPT, SMYD2, ASS1, EPHB2, BCL9L, CNKSR2, SLCO2B1, PAK2, CD2, GJA5, CHST11, PLPP3, AKR1D1, RAB28, COQ10B, CCDC124, SMAD6,
RCN1, ANKRD1, HTR2A, GRB10, SCN7A, TBL1XR1, SLC29A3, SPTB, CRELD2, BAMBI, ZFP90, CCDC85A, PARG, GIPC2, FAIM, PDK2, IL20RA, ELMOD1, GALNT14, ID1, SLC38A8, NME7, CDH22, TAF2, NMNAT2,
ANKEF1, CEMIP2, GNL3L, MARCHF10, IL6ST, NOX3, MED15, ADRA2B, LRBA, SFRP2, PLEKHA7, MMD, MNAT1, MAPK3, CRADD, GMDS, DDC, MTUS1, TLL1, ACBD6, POLR3E, HMX1, PLSCR4, MRPS18A, PFDN1,
CAMKK2, FMOD, FERMT2, RNF144A, APLNR, HIPK2, CHRD, MED27, KCNQ3, DDX18, LARS2, TBCC, THRSP, OXR1, FBXO33, CXCR2, P2RY1, SHLD2, MTPN, HCN1, TTC8, MIX23, HTR1D, NRG2, ACTL7B,
SLAMF9, TRARG1, GATA3, MBOAT2, TEAD1, SERP2, EGLN3

Gene list: NR3C1-23031785-PC12-MOUSE
Study: PMID:23031785
